Organism: Mus musculus
Source: miEAA, miRPathDB GO Biological process mature

microRNAs (1):
- mmu-miR-2861

microRNA set: lamellipodium organization
